Organism: Homo sapiens
Source: ChEA3 tissue library, lung
Content: genes co-expressed with the factor in samples of this tissue

Co-expressed genes (300):
ZNF28, CEP250, ZNF721, SHISAL2A, ZNF880, ZNF583, GOLGA6L22, IL40, RP11-713H12.1, RPS3AP40, CTB-1048E9.7, RP11-7G12.1, ANOS2P, AC009961.2, AC016691.2, UPF3AP3, MAK, RP11-555K12.1, AC010886.2, AIM2, ZNF610, ZNF737, OR7E13P, RP11-345K20.2, ZNF525,
USHBP1, C8orf74, DIP2A, MED15P9, RTN3P1, TEX13C, GNPTG, ZNF761, SPESP1, PNPLA1, MED6, ATP1A2, RPL23AP21, RPL7P41, ZNF614, PAPOLA, EXOC5, GYG2, PXYLP1, TSPAN5, SLC25A4, ZNF717, MCCC2, WDR17, ZNF702P,
C6orf163, DSTYK, PRPF38A, SEPTIN12, ADGRG4, PRR13P5, RP11-7D5.2, ZNF681, FTLP10, TAX1BP1, SLC4A5, LRRC77P, RPS6KA3, ZNF813, B3GNT4, MTCO1P22, TINCR, DNAJC7, DRAXIN, SMIM11B, RPP30, AC007969.5, MISO1, LONP2, FCRL1,
VMAC, MTCO1P11, NPIPA2, TPT1P6, ZNF432, CEP19, MRPS33, ZNF85, ZNF554, CA6, UBA6, CTD-2245F17.3, GATB, ZNF841, IGHVII-20-3, TIAM2, ZNF560, CT45A8, ZNF845, TMEM134, ZNF544, DDX50P1, CCDC158, MACROH2A1, ZNG1F,
ZNF417, CHURC1-FNTB, CT45A9, ZNF676, CAMLG, ZNF43, ZBTB8A, ZNF492, AMD1P4, BLOC1S3, ZNF141, NPIPA3, STXBP5, CEP57, ELP4, SYNE4, KNSTRN, ZNF714, BNIP3P9, JARID2, ZNF790, BNIP3P24, TMX2, PNPT1, ZNF256,
ZNF808, OR7E38P, ZNF677, ZNF107, TPM3P9, RHOBTB3, GAP43, SUMO3, TDRD9, INSYN1, QRSL1, BNIP3P22, TDP1, TEX15, ECD, RBM34, DRG1, ZNF816, ADSL, TUBG2, ZNF430, SHOC1, PPA2, RTBDN, TRIT1,
HMGB1P8, TMEM209, ZNF257, DHODH, ZNF727, ZNF92, PGM2, RABL3, ZNF736, RP11-548H18.2, NSUN6, RP11-401L13.4, ACY1, CWF19L1, MTATP6P27, DNAAF6, OR13Z1P, ZNF134, ZNF600, WHAMM, MTND1P23, DNAJC5G, FTLP3, BUB3, ZNF555,
ZNHIT3, CTD-2331H12.8, ZNF772, ZNF528, PSMG4, ITGAD, RP11-515E23.1, RNASEK-C17orf49, SERF1B, CENPBD1P, IFNLR1, ARHGAP42P4, TSGA13, ZNF732, PAPOLG, SETD4, ZNF93, CHRNA7, MAPKAPK3, ZNF137P, ZNF844, NF2, CTD-2331H12.5, RP13-492C18.2, XKR5,
CARF, PPHLN1, ZNF625-ZNF20, RNF113B, ZNF883, AL354828.1, SLC2A8, LCMT1, CTC-454I21.3, TRIM61, PLK5, PRDM5, ZNF626, ZNF99, SDAD1, ZIK1, ZNF14, GALR1, ZKSCAN7, ZNF304, NIPAL1, SDHD, ZNF738, AP3S1, ZNF833P,
TEFM, ZNF730, ZNF670, KCTD14, ACP3, SPECC1L-ADORA2A, LRRC57, ZNF559, PMS1, RNF216, RINL, RPL37P6, ZNF627, EXO5, PMPCB, ZNF680, ZNF559-ZNF177, ZFP90, SPATA21, MPV17L2, COPS5, SLC35F2, GTF2H2B, SYT16, RP11-21I4.2,
PAFAH2, ZNF625, NSMCE2, ZNF443, ZNF585A, ZNF551, PTCHD4, GLB1L2, TMX1, RPL12P38, COA8, ZNF317, UBE2Q2P2, TMEM210, RP11-478C6.6, TMF1, FSD1, SGO2, FBXO32, ACTL6A, ZNF765, BLVRA, PRIM2, RP11-288H12.3, TERB1,
ARL16, ZNF606, GPN1, ZNF766, BNIP3P17, PDHX, MSRB2, RSL1D1, CCDC127, COA5, GSDMA, ZNF699, TANGO2, VTA1, ZNF708, RP1-217P22.2, SFMBT1, P2RX6, GTF2IP11, MOCS3, NUP133, ZNF426, RP11-381O7.3, ZSCAN22, MRPS17

Transcription factor: ZNF468 (zinc finger protein 468)
